GO term: positive regulation of microtubule polymerization
Species: Drosophila melanogaster
Database: Gene Ontology annotations
Description: Any process that activates or increases the frequency, rate or extent of microtubule polymerization.
Identifier: GO:0031116
Synonyms: up regulation of microtubule polymerization; up-regulation of microtubule polymerization; upregulation of microtubule polymerization
Parent terms: is a positive regulation of microtubule polymerization or depolymerization; is a regulation of microtubule polymerization; is a positive regulation of protein polymerization; is a positive regulation of supramolecular fiber organization
Regulates: positively regulates microtubule polymerization
Child terms with annotated genes: positive regulation of microtubule nucleation (2)
Aspect: biological process
Evidence codes: IDA direct assay; IMP mutant phenotype

Genes annotated directly (6):
- nod (no distributive disjunction): involved in, IDA PMID:16148044
- Mnat9 (microtubule-associated Nat9): involved in, IDA PMID:33479178
- Jupiter (jupiter): involved in, IDA PMID:16518797
- Mms19 (Mms19): involved in, IMP PMID:33211700
- mora (morgana): involved in, IMP PMID:31907206
- chb (chromosome bows): involved in, IMP PMID:23727231

Further genes annotated to more specific terms (2):
- msps (mini spindles)
- mv (mauve)
